Organism: Homo sapiens
Source: Enrichr library Tabula Sapiens
Set type: marker genes of a cell type
Resource: https://tabula-sapiens-portal.ds.czbiohub.org/

Genes (100):
ACTA2, ACTG1, ADAMTS1, ADIRF, B2M, C11orf96, CALD1, CCL2, CD63, CEBPD, DSTN, EEF1A1, EIF1, FAU, FLNA, FOS, FTH1, FTL, GADD45B, GAPDH, H3-3B, IGFBP5, IGFBP7, JUN, JUND,
KLF2, LGALS1, MGP, MT-ATP6, MT-CO1, MT-CO2, MT-CO3, MT-CYB, MT-ND1, MT-ND2, MT-ND3, MT-ND4, MT-ND5, MT1M, MT1X, MT2A, MYH11, MYL6, MYL9, NACA, PTMA, RGS5, RPL10A, RPL11, RPL12,
RPL13A, RPL14, RPL15, RPL18, RPL18A, RPL19, RPL21, RPL28, RPL29, RPL3, RPL30, RPL32, RPL34, RPL35A, RPL37A, RPL41, RPL5, RPL7A, RPL8, RPL9, RPLP1, RPS13, RPS14, RPS16, RPS18,
RPS19, RPS2, RPS23, RPS24, RPS27, RPS27A, RPS3, RPS3A, RPS4X, RPS6, RPS7, RPS8, RPS9, S100A6, SOCS3, SPARCL1, TAGLN, TIMP1, TMSB4X, TPM1, TPM2, TPT1, VIM, YBX3, ZFP36

Gene list: Bladder-pericyte Cell
